Gene list: LGALS8
Species: Homo sapiens
Database: Enrichr library BioPlex 2017
Set type: proteins that physically interact with the named protein or belong to its complex
Resource: http://bioplex.hms.harvard.edu/

Genes (93):
- ATP2B2 (ATPase plasma membrane Ca2+ transporting 2)
- PODXL (podocalyxin like)
- PTGFRN (prostaglandin F2 receptor inhibitor)
- ACP2 (acid phosphatase 2, lysosomal)
- ENPP4 (ectonucleotide pyrophosphatase/phosphodiesterase 4)
- ATG9A (autophagy related 9A)
- ATP13A3 (ATPase 13A3)
- SLC9A6 (solute carrier family 9 member A6)
- CALCOCO2 (calcium binding and coiled-coil domain 2)
- SORL1 (sortilin related receptor 1)
- SPPL2A (signal peptide peptidase like 2A)
- SLC12A7 (solute carrier family 12 member 7)
- CD63 (CD63 molecule)
- ATP2B3 (ATPase plasma membrane Ca2+ transporting 3)
- HEG1 (heart development protein with EGF like domains 1)
- ITGA1 (integrin subunit alpha 1)
- ALCAM (activated leukocyte cell adhesion molecule)
- FLT4 (fms related receptor tyrosine kinase 4)
- OSTM1 (osteoclastogenesis associated transmembrane protein 1)
- C1orf159 (chromosome 1 open reading frame 159)
- ITGA2 (integrin subunit alpha 2)
- PTPRG (protein tyrosine phosphatase receptor type G)
- KIAA0319L (KIAA0319 like)
- TAX1BP1 (Tax1 binding protein 1)
- SUSD5 (sushi domain containing 5)
- LNPEP (leucyl and cystinyl aminopeptidase)
- ABCC4 (ATP binding cassette subfamily C member 4 (PEL blood group))
- SLC38A9 (solute carrier family 38 member 9)
- MRC2 (mannose receptor C-type 2)
- CD276 (CD276 molecule)
- PTPRA (protein tyrosine phosphatase receptor type A)
- SEZ6L2 (seizure related 6 homolog like 2)
- SLC1A1 (solute carrier family 1 member 1)
- SLC4A7 (solute carrier family 4 member 7)
- SLC17A5 (solute carrier family 17 member 5)
- RRAGC (Ras related GTP binding C)
- CLCN3 (Cl-/H+ antiporter 3)
- SLC31A1 (solute carrier family 31 member 1)
- SLC12A2 (solute carrier family 12 member 2)
- ITGB1 (integrin subunit beta 1)
- ITGA3 (integrin subunit alpha 3)
- ITGA6 (integrin subunit alpha 6)
- ITGA5 (integrin subunit alpha 5)
- TMEM63A (transmembrane protein 63A)
- TRPM4 (transient receptor potential cation channel subfamily M member 4)
- ECE1 (endothelin converting enzyme 1)
- LRRC4B (leucine rich repeat containing 4B)
- TMEM63B (transmembrane protein 63B)
- SLC12A4 (solute carrier family 12 member 4)
- CD47 (CD47 molecule)
- SLC12A6 (solute carrier family 12 member 6)
- COLEC12 (collectin subfamily member 12)
- LRRC8E (leucine rich repeat containing 8 VRAC subunit E)
- LAMA4 (laminin subunit alpha 4)
- ITGA7 (integrin subunit alpha 7)
- ATP6V0A1 (ATPase H+ transporting V0 subunit a1)
- SLC30A1 (solute carrier family 30 member 1)
- SDK1 (sidekick cell adhesion molecule 1)
- ADCY9 (adenylate cyclase 9)
- MCAM (melanoma cell adhesion molecule)
- TMEM237 (transmembrane protein 237)
- SLC12A9 (solute carrier family 12 member 9)
- EMB (embigin)
- SLC35A5 (solute carrier family 35 member A5)
- FN1 (fibronectin 1)
- SV2A (synaptic vesicle glycoprotein 2A)
- SDCBP (syndecan binding protein)
- ABCC1 (ATP binding cassette subfamily C member 1 (ABCC1 blood group))
- ANO6 (anoctamin 6)
- SLC36A1 (solute carrier family 36 member 1)
- RRAGB (Ras related GTP binding B)
- PTPRK (protein tyrosine phosphatase receptor type K)
- CSPG4 (chondroitin sulfate proteoglycan 4)
- LRRC8A (leucine rich repeat containing 8 VRAC subunit A)
- ATP2B4 (ATPase plasma membrane Ca2+ transporting 4)
- ADCY6 (adenylate cyclase 6)
- GLMP (glycosylated lysosomal membrane protein)
- C4A (complement C4A (Chido/Rodgers blood group))
- SLC26A2 (solute carrier family 26 member 2)
- DAG1 (dystroglycan 1)
- SLC22A23 (solute carrier family 22 member 23)
- NECTIN1 (nectin cell adhesion molecule 1)
- ATP6V0A2 (ATPase H+ transporting V0 subunit a2)
- LRRC8C (leucine rich repeat containing 8 VRAC subunit C)
- MFAP3 (microfibril associated protein 3)
- SLC4A2 (solute carrier family 4 member 2)
- CD58 (CD58 molecule)
- CLCN7 (Cl-/H+ antiporter 7)
- KIAA1549 (KIAA1549)
- RNF13 (ring finger protein 13)
- PTPRJ (protein tyrosine phosphatase receptor type J)
- ITGA4 (integrin subunit alpha 4)
- CLCN5 (Cl-/H+ antiporter 5)
